Red blood cell (erythrocyte), Breast, Breast Cancer
Homo sapiens, CellMarker 2.0

Cell Ontology: CL:0000232
Papers: Cancer-associated fibroblast heterogeneity in axillary lymph nodes drives metastases in breast cancer through complementary mechanisms. Nature communications 2020 (PMID 31964880)
Tissue: Breast
Condition: Breast Cancer

Marker genes (1):
- GYPA (glycophorin A (MNS blood group)): reported as CD235a; experiment (PMID 31964880)
